Organism: Mus musculus
Source: miEAA, GO Annotations indirect mature

microRNAs (1):
mmu-miR-136-5p

microRNA set: postsynaptic early endosome (GO:0098842)
